PMC8716558-DataSheet 1.docx-2-RELB RELB
Homo sapiens, Enrichr library Rummagene transcription factors

Study: PMC8716558
Set type: gene sets mined from supplementary tables of open-access papers
Resource: https://rummagene.com/

Genes (12):
- TNFAIP6 (TNF alpha induced protein 6)
- TLR2 (toll like receptor 2)
- STAT1 (signal transducer and activator of transcription 1)
- TGM2 (transglutaminase 2)
- STAT3 (signal transducer and activator of transcription 3)
- TLR4 (toll like receptor 4)
- STAT6 (signal transducer and activator of transcription 6)
- SLC7A11 (solute carrier family 7 member 11)
- TNFRSF1B (TNF receptor superfamily member 1B)
- S100A9 (S100 calcium binding protein A9)
- TLR6 (toll like receptor 6)
- S100A8 (S100 calcium binding protein A8)
